FOXI1 (forkhead box I1)
Homo sapiens, ChEA3 tissue library, endocrine glands

Content: genes co-expressed with the factor in samples of this tissue

Co-expressed genes (300):
RP11-1042B17.2, OR5P3, FGF6, OR5P4P, LACRT, OR5P2, OR5G3, KBTBD13, ALPI, SIX6, RPL7P3, CALML5, PIP, UGT2B28, LALBA, CTD-2146O16.1, RP11-350D17.3, IRX1, CKM, LRRC30, RP11-107E21.1, C6orf58, MYH2, EEF1B2P8, AC005730.2,
MYL11, IL36A, MYH7, MYH8, CRISP3, NEB, BPIFB2, PIGR, ZG16B, SDAD1P4, AZGP1, DMBT1, SPDEF, XIRP1, PFN1P9, RP11-494M8.1, RP4-743O11.1, PRR27, AC096664.2, MYOM2, CASQ2, KRT90P, OR4C5, KRTAP9-4, OR5G5P,
OR2T1, RP5-1092L12.2, RP11-479I16.2, LDB3, PYGM, AC009892.9, TCAP, LRRC26, CTC-327F10.1, KRTAP26-1, KLHL41, RP11-111A24.2, RP11-200A13.3, RP11-419M24.4, TTN, MYL1, MYOM1, RP11-384C12.1, USP9YP13, ACTA1, RP11-39H3.1, MTND3P5, CA3, RP11-163O19.10, RP11-380I10.3,
DEFB105A, RP11-1109M24.15, TRIM49B, GXYLT1P1, AC073465.1, OR51A5P, ACTR3BP1, PRAMEF12, OR4A4P, ZSWIM2, CTD-2062O1.1, RAB11AP2, LCE3A, RP11-766F14.2, RP11-56P9.11, GLYCAM1, RP11-48O20.5, COX6CP11, CYP2A13, GPR148, AC023347.2, RP11-345I18.1, RP11-1379J22.7, MARK2P11, CHCHD3P2,
RP11-481L19.2, RPSAP71, RP1-196A12.1, RP11-15D14.1, JPH2, KRT23, RP11-250H24.6, RP11-216M21.9, CTC-320C6.1, VN1R6P, RP11-174C7.3, SLC25A6P6, AC000111.4, LLPAC-136A2.1, OR6C2, RPL36P1, MB, RPS27P1, BMPR1AP1, ARL6IP1P3, BPIFB6, UBTFL3, MTCO3P31, GTF3AP6, OR8A3P,
RP11-216M21.8, CCND2P1, OR2AP1, OR5K3, RPL3L, PPP1R3A, HSPB3, AL031601.5, RP11-744O11.2, AC009091.1, CFTR, PRAC2, MAGEA7P, MTND6P13, HMGN2P21, RP11-1003J3.1, RP11-583F24.3, RP5-859I17.3, AC073850.6, KRTAP10-12, RP11-659G9.1, OR4K2, OR9I2P, EIF2AP4, OR7E99P,
MED28P6, SCGB1C2, KCNK18, CTD-2564P9.3, RP11-1058G23.1, RP11-123J14.1, KPLCE, UBE2FP2, AC005086.3, RPS15AP34, KRT19P3, RP3-354J5.3, SDCBP2P1, OR56A5, RP11-400G3.3, RP11-507J18.1, SMIM11P1, SLC17A6, KRT43P, OR11H2, RNF152, RP11-1029M24.4, SCN7A, MYO18B, STH,
SLC35G4, RP11-216P6.2, RP11-175G14.2, CLDN25, RP11-294J22.5, TXLNB, KIR2DS1, CXorf66, RP11-62C3.10, RP4-560B9.5, RP11-408A13.2, EIF1AD, SIGLEC30P, RHCG, NCSTNP1, GH2, SMCO1, AC079354.6, RP11-187E13.3, AC006130.4, TRMT112P5, AC127383.1, AC000111.5, ZNF70P1, RP11-735A19.2,
MAP1LC3P, CCDC34P1, PHB1P16, MRGPRX4, CTC-461H2.2, RP11-65E10.1, OR52J1P, CTD-2108O9.4, CYP2C58P, SAGE2P, CICP20, DAZ1, IFNA7, RPL9P15, DEFB112, ZNF519P4, OR52B1P, LCE4A, TRIM51DP, RP11-340M11.1, RP3-358H7.1, TRIM42, DUSP21, GLT6D1, AC106901.1,
RP13-177J6.4, DUX4L25, GS1-54N10.1, NDUFA5P7, OR7A18P, OR9G1, RP13-644M16.2, UBQLN1P1, RP11-221H10.1, AP000351.4, CTA-125H2.3, RP11-583F24.6, U82671.8, KRTAP9-2, RP11-321E2.11, RP11-384D10.1, AC004022.7, ARAFP3, IGLVV-66, AP000648.3, IGKV3OR2-5, CLPTM1LP1, RP11-72M10.5, RPS12P24, OR51A7,
RP11-536C10.14, RP11-643A5.1, NUP210P1, OR1A2, OR5W2, CRPP1, DNAJA1P6, GRAMD4P5, RP11-481L19.3, AC011753.6, RP11-1137G4.5, RP11-126O22.8, UGT2A3P7, MTND4LP20, RP5-1068H6.1, RP11-684B20.1, BOD1P2, KRABD5P1, RP11-443B9.1, DUX4L32, IFNWP15, RP11-191A15.2, RP11-378N18.1, AE000660.21, VN1R53P,
ATP6V0E1P4, OBSCN, OR51N1P, OR51V1, KRTAP4-1, FOXN4, RP11-1H8.6, RP11-108M11.3, SAPCD2P2, OR4E1, SERPINB8P1, OC90, OR1S2, HMGN1P34, RP11-645C24.6, OR7E160P, OR3B1P, RP11-323C15.1, GAPDHP53, MRPL20P1, AP003385.2, AC037482.2, AGGF1P4, RP11-767C4.1, RP11-468N14.10
